Organism: Rattus norvegicus
Source: Rat Genome Database disease ontology annotations
Evidence codes: ISO sequence orthology; ISS sequence or structural similarity

Genes annotated directly (2):
- Acads: ISO from CTD; ISO from OMIM; ISO from ClinVar PMID:11134486; 1 more
- Echdc1 (ethylmalonyl-CoA decarboxylase 1): ISO from ClinVar PMID:25741868

Disease: short chain acyl-CoA dehydrogenase deficiency
A lipid metabolism disorder that is characterized by deficiency of the enzyme short chain acyl-CoA dehydrogenase that results in the inability to convert short chain fatty acids.
Identifier: DOID:0080154
Synonyms: ACADSD; ACADS deficiency; Acyl-Coa dehydrogenase, short-chain, deficiency of; Deficiency of Butyryl-Coa Dehydrogenase; Lipid-Storage Myopathy Secondary to Short-Chain Acyl-Coa Dehydrogenase Deficiency; SCADD
Parent terms: is a lipid metabolism disorder
